Transcription factor: Max (Max protein) (part 2 of 3)
Species: Mus musculus
Database: TFLink, small- and large-scale evidence

Targets, continued:
Gm28051, Gm28557, Gm28778, Gm29394, Gm29427, Gm29609, Gm2a, Gm3468, Gm37240, Gm37988, Gm42674, Gm42688, Gm42791, Gm42878, Gm42957, Gm43552, Gm43720, Gm43738, Gm4861, Gm49948, Gm5113, Gm5148, Gm527, Gm5444, Gm5447,
Gm5464, Gm5475, Gm5617, Gm6658, Gm7008, Gm8206, Gm9776, Gm9903, Gm9949, Gm9958, Gmcl1, Gmds, Gmeb1, Gmeb2, Gmfb, Gmfg, Gmnn, Gmppa, Gmppb, Gmpr2, Gmps, Gna13, Gna15, Gnai1, Gnai2,
Gnal, Gnas, Gnaz, Gnb1, Gnb1l, Gnb2, Gne, Gng12, Gng2, Gng7, Gnl1, Gnl2, Gnl3, Gnl3l, Gnpat, Gnpda1, Gnpnat1, Gnptab, Gnptg, Gns, Golga1, Golga2, Golga3, Golga4, Golga5,
Golga7, Golgb1, Golim4, Golm2, Golph3l, Golt1b, Gon4l, Gon7, Gorab, Gorasp1, Gorasp2, Gosr1, Gosr2, Got1, Got2, Gpaa1, Gpalpp1, Gpam, Gpat2, Gpat3, Gpat4, Gpatch3, Gpatch4, Gpatch8, Gpbp1,
Gpbp1l1, Gpc1, Gpc2, Gpc3, Gpc6, Gpd1l, Gpd2, Gphn, Gphr, Gpn1, Gpn2, Gpn3, Gpr107, Gpr132, Gpr137, Gpr137c, Gpr146, Gpr149, Gpr155, Gpr176, Gpr180, Gpr19, Gpr3, Gpr35, Gpr68,
Gprasp3, Gprc5b, Gps1, Gpsm1, Gpsm2, Gpt2, Gpx1, Gpx4, Gramd4, Grap, Grcc10, Greb1l, Grhl1, Grhl2, Grhpr, Gria2, Grik4, Grin2c, Grk4, Grk5, Grk6, Grm2, Grm8, Grn, Grpel1,
Grpel2, Grsf1, Grwd1, Gsdme, Gse1, Gsk3a, Gsk3b, Gskip, Gsn, Gspt1, Gss, Gstcd, Gstm1, Gstm5, Gsto1, Gsto2, Gstp2, Gstt2, Gstz1, Gsx1, Gtf2a1, Gtf2a1l, Gtf2a2, Gtf2b, Gtf2e2,
Gtf2f1, Gtf2f2, Gtf2h1, Gtf2h2, Gtf2h3, Gtf2h5, Gtf2i, Gtf2ird1, Gtf2ird2, Gtf3a, Gtf3c2, Gtf3c3, Gtf3c4, Gtf3c5, Gtf3c6, Gtpbp1, Gtpbp2, Gtpbp3, Gtpbp4, Gtpbp6, Gtse1, Gucd1, Gucy1a2, Guf1, Guk1,
Gusb, Gxylt1, Gyg1, Gypa, Gypc, Gys1, Gzf1, H13, H1f10, H1f4, H1f8, H2-Q7, H2-T24, H2ac11, H2ac13, H2ac22, H2ac23, H2ac4, H2ac6, H2ac7, H2ac8, H2aj, H2az1, H2az2, H2bc12,
H2bc22, H2bc4, H2bc7, H2bc9, H3-3a, H3c1, H3c2, H4c1, H60b, Hacd1, Hacd3, Hacd4, Hace1, Hacl2, Hadha, Hadhb, Hagh, Hapln3, Harbi1, Hars1, Hars2, Has2, Hat1, Haus1, Haus2,
Haus3, Haus4, Haus5, Haus6, Havcr2, Hax1, Hbegf, Hbp1, Hbs1l, Hccs, Hcfc1, Hcfc2, Hcn3, Hcst, Hdac1, Hdac10, Hdac11, Hdac4, Hdac5, Hdac7, Hddc2, Hddc3, Hdgf, Hdgfl2, Hdhd2,
Hdhd3, Hdlbp, Heatr1, Heatr3, Heatr5a, Heatr5b, Heatr6, Hebp1, Hectd1, Hectd3, Hectd4, Heg1, Helb, Hells, Helq, Hemk1, Hemk2, Henmt1, Hepacam2, Herc1, Herc2, Herc4, Herc6, Herpud1, Herpud2,
Hes1, Hes2, Hes6, Hes7, Hexa, Hexb, Hexd, Hexim1, Hexim2, Hey2, Hfm1, Hgh1, Hgs, Hgsnat, Hhex, Hhipl1, Hibadh, Hibch, Hid1, Hif1a, Hif1an, Higd2a, Hikeshi, Hilpda, Hinfp,
Hint1, Hint2, Hint3, Hip1, Hip1r, Hipk2, Hirip3, Hist1h2ap, Hivep2, Hivep3, Hjurp, Hk1, Hk2, Hlcs, Hlf, Hltf, Hlx, Hmbox1, Hmbs, Hmcn2, Hmg20a, Hmg20b, Hmga1, Hmga2, Hmgb1,
Hmgb2, Hmgcl, Hmgcr, Hmgn2, Hmgn3, Hmgn5, Hmgxb3, Hmgxb4, Hmmr, Hmox1, Hmox2, Hmx2, Hmx3, Hnrnpa1, Hnrnpa2b1, Hnrnpa3, Hnrnpab, Hnrnpc, Hnrnpd, Hnrnpdl, Hnrnpf, Hnrnph1, Hnrnph2, Hnrnph3, Hnrnpk,
Hnrnpl, Hnrnpll, Hnrnpm, Hnrnpr, Hnrnpu, Hnrnpul1, Hnrnpul2, Hoga1, Homer1, Homez, Hook2, Hopx, Hormad1, Hormad2, Hoxa1, Hoxa11, Hoxa4, Hoxa5, Hoxa7, Hoxc10, Hoxc11, Hoxc13, Hoxc5, Hoxc6, Hoxc9,
Hoxd1, Hp1bp3, Hpcal4, Hpf1, Hps1, Hps3, Hps4, Hps5, Hps6, Hrh1, Hrh3, Hrob, Hs2st1, Hs3st3a1, Hs6st1, Hsbp1, Hscb, Hsd17b10, Hsd17b12, Hsd17b14, Hsd17b7, Hsdl1, Hsf1, Hsf2, Hsf2bp,
Hsf4, Hsf5, Hsp90aa1, Hsp90ab1, Hsp90b1, Hspa13, Hspa14, Hspa4, Hspa4l, Hspa8, Hspa9, Hspbap1, Hspbp1, Hspd1, Hspe1, Hspg2, Hsph1, Htatsf1, Htra1, Htra2, Htra3, Hus1, Huwe1, Hyal2, Hycc1,
Hyls1, Hyou1, Hypk, Iars1, Iba57, Ibtk, Ica1, Icam1, Icam2, Icam5, Ice1, Ice2, Id3, Idh1, Idh2, Idh3a, Idh3b, Idh3g, Idi1, Ido1, Idua, Ier2, Ier3ip1, Ier5, Ier5l,
Iffo1, Iffo2, Ifi27, Ifi30, Ifi35, Ifitm2, Ifitm6, Ifnar1, Ifngr1, Ifngr2, Ifrd1, Ifrd2, Ift122, Ift140, Ift172, Ift20, Ift27, Ift38, Ift46, Ift52, Ift54, Ift56, Ift57, Ift74, Ift80,
Ift88, Iftap, Igbp1, Igdcc3, Igf1, Igf1r, Igf2bp2, Igf2bp3, Igf2r, Igfals, Igfbp2, Igfbp4, Ighmbp2, Igkv10-95, Igkv11-125, Igsf11, Igsf5, Igsf9, Ikbip, Ikbkb, Ikbkg, Ikzf3, Ikzf4, Ikzf5, Il12a,
Il16, Il1b, Il1r1, Il1r2, Il1rap, Il1rl1, Il2rb, Il3ra, Il4, Il4i1, Il4ra, Il6, Il6ra, Il9r, Ildr2, Ilf2, Ilf3, Ilk, Ilkap, Immp2l, Immt, Imp4, Impact, Impdh1, Impdh2,
Inafm2, Inava, Incenp, Inf2, Ing1, Ing2, Ing3, Ing4, Ing5, Inhbe, Inhca, Inip, Inka2, Ino80, Ino80b, Ino80c, Ino80d, Ino80e, Inpp4a, Inpp4b, Inpp5e, Inpp5f, Inpp5k, Insig1, Insig2,
Insm1, Insr, Ints1, Ints10, Ints12, Ints14, Ints2, Ints3, Ints4, Ints5, Ints6, Ints6l, Ints7, Ints9, Intu, Ip6k1, Ipmk, Ipo11, Ipo13, Ipo4, Ipo5, Ipo7, Ipo9, Ipp, Ippk,
Iqank1, Iqce, Iqcg, Iqch, Iqck, Iqgap2, Iqgap3, Iqsec1, Irak1, Irak1bp1, Irak2, Irak3, Irak4, Irf1, Irf2, Irf2bp2, Irf2bpl, Irf3, Irf5, Irf6, Irf7, Irf8, Irf9, Irgq, Irs1,
Irs2, Isca1, Iscu, Isg20l2, Isoc2a, Ist1, Isy1, Isyna1, Itfg1, Itga2b, Itga3, Itga6, Itgav, Itgb1, Itgb1bp1, Itgb2, Itgb3bp, Itgb5, Itgb8, Itm2c, Itpa, Itpk1, Itpkc, Itpr1, Itpr3,
Itprip, Itpripl1, Itsn1, Itsn2, Ivd, Ivns1abp, Izumo2, Izumo4, Jade1, Jade2, Jade3, Jag1, Jagn1, Jak1, Jak2, Jakmip3, Jarid2, Jcad, Jchain, Jdp2, Jkamp, Jmjd1c, Jmjd4, Jmjd6, Jmjd7,
Jmjd8, Jmy, Josd1, Josd2, Jph1, Jpt1, Jtb, Jun, Junb, Jup, Kalrn, Kank2, Kansl1, Kansl3, Kat14, Kat2a, Kat2b, Kat5, Kat6a, Kat6b, Kat7, Kat8, Katna1, Katnal1, Katnal2,
Katnbl1, Katnip, Kazald1, Kazn, Kbtbd12, Kbtbd2, Kbtbd3, Kbtbd4, Kbtbd6, Kbtbd7, Kbtbd8, Kcmf1, Kcna3, Kcnab1, Kcnab2, Kcnab3, Kcnb1, Kcnc1, Kcnd3, Kcnh1, Kcnh6, Kcnh7, Kcnh8, Kcnj10, Kcnj4,
Kcnk2, Kcnk5, Kcnk6, Kcnn4, Kcnq1, Kcp, Kctd10, Kctd11, Kctd12, Kctd13, Kctd14, Kctd17, Kctd18, Kctd19, Kctd2, Kctd3, Kctd5, Kctd6, Kctd7, Kctd9, Kdelr2, Kdg4, Kdm1a, Kdm1b, Kdm3a,
Kdm3b, Kdm4b, Kdm4c, Kdm4d, Kdm5a, Kdm5b, Kdm5c, Kdm6a, Kdm7a, Kdsr, Khdc4, Khdrbs1, Khk, Khnyn, Khsrp, Kiaa0100, Kiaa0895, Kidins220, Kif11, Kif13a, Kif14, Kif15, Kif17, Kif18a, Kif20a,
Kif20b, Kif21a, Kif21b, Kif23, Kif26a, Kif26b, Kif2a, Kif2c, Kif3b, Kif9, Kifap3, Kifbp, Kifc2, Kifc3, Kifc5b, Kin, Kiz, Klc1, Klc2, Klc3, Klf10, Klf11, Klf13, Klf15, Klf16,
Klf2, Klf3, Klf4, Klf5, Klf7, Klf9, Klhdc1, Klhdc2, Klhdc3, Klhdc4, Klhdc8b, Klhl10, Klhl11, Klhl12, Klhl17, Klhl18, Klhl20, Klhl22, Klhl24, Klhl25, Klhl28, Klhl35, Klhl7, Klk9, Klrg2,
Kmt2a, Kmt2b, Kmt2d, Kmt2e, Kmt5a, Kmt5b, Kmt5c, Knl1, Knop1, Knstrn, Kntc1, Kpna1, Kpna2, Kpna3, Kpna4, Kpnb1, Krabd3, Kras, Krcc1, Kremen1, Kri1, Krit1, Krr1, Krt14, Krt80,
Krt86, Krtap4-25, Krtcap2, Krtcap3, Ksr1, Ksr2, Kti12, Kxd1, Kyat1, Kyat3, L2hgdh, L3hypdh, L3mbtl1, L3mbtl2, Lacc1, Lactb2, Lag3, Lamb2, Lamb3, Lamc2, Lamp1, Lamp2, Lamtor1, Lamtor2, Lamtor3,
Lamtor4, Lamtor5, Lap3, Laptm4a, Laptm4b, Large1, Larp1, Larp1b, Larp4, Larp7, Lars1, Lars2, Las1l, Lasp1, Lat2, Lats1, Lats2, Lbhd1, Lbr, Lclat1, Lcmt1, Lcmt2, Lcorl, Lcp1, Ldah,
Ldb1, Ldha, Ldlr, Ldlrad3, Lef1, Lefty2, Lekr1, Lemd2, Lemd3, Leng8, Leprotl1, Letm1, Letm2, Letmd1, Lfng, Lgals1, Lgals2, Lgals3bp, Lgals8, Lgals9, Lgalsl, Lgr5, Lgr6, Lhfpl5, Lhfpl6,
Lhpp, Lhx2, Lhx3, Lhx6, Lias, Liat1, Lif, Lig1, Lig3, Lig4, Lima1, Limk1, Limk2, Lims1, Lin28b, Lin37, Lin52, Lin54, Lin7c, Lin9, Lingo1, Lingo3, Lins1, Lipe, Lipg,
Lipt1, Lipt2, Litaf, Llph, Lman2, Lmbr1, Lmbr1l, Lmbrd1, Lmbrd2, Lmf1, Lmf2, Lmln, Lmna, Lmnb1, Lmnb2, Lmo2, Lmo4, Lmo7, Lmtk2, Lnpep, Lnpk, Lonp1, Lonp2, Lonrf1, Lonrf2,
Lonrf3, Lox, Loxl1, Lpar1, Lpar6, Lpcat4, Lpin1, Lpin2, Lpin3, Lpxn, Lrba, Lrfn4, Lrguk, Lrif1, Lrig1, Lrig2, Lrig3, Lrmda, Lrp1, Lrp10, Lrp11, Lrp12, Lrp3, Lrp5, Lrp6,
Lrpprc, Lrr1, Lrrc1, Lrrc10b, Lrrc14, Lrrc17, Lrrc2, Lrrc20, Lrrc24, Lrrc27, Lrrc3, Lrrc32, Lrrc36, Lrrc39, Lrrc40, Lrrc45, Lrrc46, Lrrc47, Lrrc49, Lrrc51, Lrrc57, Lrrc58, Lrrc59, Lrrc66, Lrrc71,
Lrrc73, Lrrc74b, Lrrc75a, Lrrc8a, Lrrc8b, Lrrc8d, Lrrcc1, Lrrfip1, Lrrfip2, Lrriq3, Lrrk1, Lrrn1, Lrrn4cl, Lrrtm3, Lrsam1, Lrwd1, Lsg1, Lsm1, Lsm10, Lsm11, Lsm14a, Lsm3, Lsm4, Lsm5, Lsm6,
Lsm7, Lsm8, Lsp1, Lss, Ltbp1, Ltbp2, Ltbr, Ltn1, LTO1, Ltv1, Luc7l, Luc7l3, Ly6e, Ly6k, Ly9, Ly96, Lyar, Lypd4, Lypla1, Lyplal1, Lyrm1, Lyrm2, Lyrm4, Lyrm7, Lyset,
Lysmd2, Lysmd3, Lyst, Lzic, Lztfl1, Lztr1, Lzts2, M6pr, Macf1, Macir, Maco1, Macrod1, Macrod2, Macroh2a1, Mad1l1, Mad2l1, Madcam1, Madd, Maea, Mael, Maf1, Mafa, Mafb, Maff, Mafg,
Mafk, Maged2, Magi1, Magoh, Magohb, Magt1, Maip1, Majin, Mak16, Malsu1, Mamdc4, Maml1, Maml3, Man1a, Man1a2, Man1c1, Man2a1, Man2b2, Man2c1, Manba, Manbal, Maneal, Manf, Map10, Map1b,
Map1lc3a, Map1lc3b, Map2k1, Map2k3, Map2k4, Map2k5, Map2k6, Map2k7, Map3k10, Map3k14, Map3k15, Map3k2, Map3k20, Map3k3, Map3k5, Map3k6, Map3k7, Map3k8, Map3k9, Map4, Map4k1, Map4k3, Map4k5, Map7, Map7d1,
Map9, Mapda, Mapk1, Mapk11, Mapk14, Mapk1ip1l, Mapk3, Mapk6, Mapk7, Mapk8, Mapk8ip2, Mapk8ip3, Mapk9, Mapkap1, Mapkapk2, Mapkapk5, Mapkbp1, Mapre1, Mapre2, Mapt, Marchf10, Marchf3, Marchf5, Marchf6, Marchf7,
Marchf8, Marcks, Marf1, Mark2, Mars1, Mars2, Marveld1, Marveld2, Marveld3, Maskbp3, Mast2, Mast3, Mast4, Mastl, Mat2a, Mat2b, Matcap1, Matr3, Max, Mbd2, Mbd3, Mbd4, Mbd5, Mbd6, Mbip,
Mblac1, Mblac2, Mbnl1, Mbnl2, Mboat1, Mbtd1, Mbtps1, Mbtps2, Mc1r, Mcat, Mcc, Mccc1, Mccc2, Mcee, Mcf2l, Mcfd2, Mcl1, Mcm10, Mcm2, Mcm3, Mcm3ap, Mcm4, Mcm6, Mcm7, Mcm8,
Mcmbp, Mcmdc2, Mcoln1, Mcoln2, Mcph1, Mcrip1, Mcts1, Mcts2, Mcur1, Mdfic, Mdh1b, Mdh2, Mdm2, Mdm4, Mdn1, Me2, Mea1, Meaf6, Mecr, Med1, Med13, Med15, Med16, Med17, Med18,
Med20, Med22, Med24, Med26, Med27, Med28, Med31, Med4, Med6, Med7, Med8, Med9, Mef2a, Mef2c, Mef2d, Megf10, Megf8, Megf9, Mei1, Meig1, Meiob, Meioc, Meiosin, Meis1, Meis2,
Meis3, Melk, Memo1, Meox2, Mepce, Mertk, Mesd, Mest, Met, Metap1, Metap1d, Metap2, Metrnl, Mettl1, Mettl13, Mettl15, Mettl18, Mettl2, Mettl21a, Mettl22, Mettl23, Mettl25, Mettl25b, Mettl27, Mettl3,
Mettl4, Mettl5, Mettl6, Mettl8, Mettl9, Mex3a, Mex3c, Mex3d, Mfap1a, Mfap1b, Mfap3, Mfap3l, Mff, Mfge8, Mfhas1, Mfn1, Mfsd1, Mfsd11, Mfsd12, Mfsd2a, Mfsd2b, Mfsd8, Mga, Mgarp, Mgat1,
Mgat2, Mgat3, Mgat4a, Mgat4b, Mgll, Mgme1, Mgst3, Mia2, Mia3, Mib1, Mib2, Mical2, Micall1, Micall2, Micu1, Micu2, Mid1ip1, Mideas, Midn, Mief1, Mief2, Mien1, Mier1, Mier2, Miga2,
Mims1, Mindy1, Mindy2, Mindy3, Mindy4, Minpp1, Mipep, Mipol1, Mis18a, Mis18bp1, Mitd1, Mitf, Mix23, Mkks, Mknk1, Mknk2, Mkrn2, Mkrn3, Mks1, Mlec, Mlf1, Mlf2, Mlh1, Mlh3, Mllt1,
Mllt10, Mllt11, Mllt3, Mllt6, Mlst8, Mlx, Mlxip, Mlycd, Mmaa, Mmab, Mmachc, Mmadhc, Mmd, Mmgt1, Mmgt2, Mmp27, Mms19, Mms22l, Mmut, Mnat1, Mnd1, Mnmip1, Mns1, Mnt, Moap1,
Mob1a, Mob1b, Mob2, Mob3a, Mob3c, Mob4, Mocs1, Mocs3, Mogs, Mon1b, Mon2, Morc2a, Morc3, Morf4l2, Morn1, Morn5, Mospd2, Mospd3, Mov10l1, Mpc2, Mpdu1, Mpdz, Mpg, Mphosph10, Mphosph8,
Mphosph9, Mplkip, Mpnd, Mpp2, Mpp3, Mprip, Mpst, Mpv17, Mpv17l, Mpv17l2, Mpzl1, Mrc2, Mre11a, Mreg, Mrfap1, Mrgbp, Mri1, Mrm1, Mrm2, Mrm3, Mrnip, Mroh1, Mroh6, Mroh8, Mrpl1,
Mrpl10, Mrpl11, Mrpl12, Mrpl13, Mrpl15, Mrpl16, Mrpl17, Mrpl18, Mrpl19, Mrpl2, Mrpl20, Mrpl21, Mrpl24, Mrpl27, Mrpl28, Mrpl3, Mrpl30, Mrpl32, Mrpl33, Mrpl34, Mrpl35, Mrpl36, Mrpl37, Mrpl38, Mrpl39,
Mrpl41, Mrpl42, Mrpl43, Mrpl44, Mrpl45, Mrpl47, Mrpl48, Mrpl49, Mrpl50, Mrpl51, Mrpl52, Mrpl53, Mrpl54, Mrpl55, Mrpl57, Mrpl58, Mrpl9, Mrps10, Mrps14, Mrps15, Mrps16, Mrps17, Mrps18a, Mrps18b, Mrps18c,
Mrps2, Mrps21, Mrps26, Mrps27, Mrps28, Mrps30, Mrps31, Mrps33, Mrps34, Mrps5, Mrps6, Mrps7, Mrps9, Mrrf, Mrs2, Mrto4, Ms4a1, Msantd2, Msantd3, Msc, Msh2, Msh3, Msh4, Msh5, Msh6,
Msl1, Msl2, Msl3, Msmo1, Msn, Msrb3, Msto1, Mt1, Mt2, Mta2, Mta3, Mtarc2, Mtbp, Mtch1, Mtch2, Mtcl1, Mtcl2, Mtdh, Mterf2, Mterf3, Mterf4, Mtf1, Mtf2, Mtfmt, Mtfp1,
Mtfr1, Mtfr1l, Mtfr2, Mtg1, Mtg2, Mthfd1l, Mthfd2l, Mthfsd, Mtif2, Mtln, Mtm1, Mtmr1, Mtmr10, Mtmr12, Mtmr14, Mtmr2, Mtmr3, Mtmr6, Mtmr9, Mtnap1, Mtnr1a, Mto1, Mtor, Mtpap, Mtpn,
Mtres1, Mtrex, Mtrr, Mtss1, Mtss2, Mttp, Mtus1, Mtx1, Mtx2, Mtx3, Mul1, Mus81, Mutyh, Mvd, Mvk, Mxd3, Mxd4, Mxi1, Mxra7, Mxra8, Mybbp1a, Mybl2, Myc, Mycbp, Mycbp2,
Mycl, Mydgf, Myef2, Myg1, Myh10, Myl12a, Myl4, Myl6, Myl6b, Mylip, Mylk, Mymk, Mymx, Mynn, Myo10, Myo18a, Myo19, Myo1c, Myo1d, Myo1g, Myo1h, Myo5a, Myo9a, Myom2, Mysm1,
Mzb1, Mzf1, Mzt1, Mzt2, N4bp1, N4bp2, N4bp2l1, N4bp3, Naa10, Naa11, Naa12, Naa15, Naa16, Naa20, Naa25, Naa30, Naa35, Naa40, Naa50, Naa60, Nab2, Nabp1, Nabp2, Nacc1, Nacc2,
Nadk, Nadk2, Nadsyn1, Nae1, Naf1, Nagk, Naglu, Nagpa, Naif1, Nampt, Nanos1, Nanp, Nans, Nap1l1, Nap1l4, Napa, Napb, Napepld, Napg, Narf, Nars1, Nars2, Nasp, Nat10, Nat8f1,
Nat9, Natd1, Nav1, Nav2, Naxd, Naxe, Nbea, Nbeal1, Nbn, Nbr1, Ncam1, Ncapd2, Ncapg, Ncapg2, Ncaph, Ncaph2, Ncbp1, Ncbp2, Ncbp2as2, Ncdn, Nceh1, Nck1, Nckap5l, Nckipsd, Ncln,
Ncoa2, Ncoa4, Ncoa5, Ncoa6, Ncor2, Ncs1, Ncstn, Ndc1, Ndc80, Nde1, Ndel1, Ndfip2, Ndor1, Ndrg1, Ndrg3, Ndrg4, Ndufa1, Ndufa10, Ndufa11, Ndufa12, Ndufa13, Ndufa3, Ndufa5, Ndufa6, Ndufa9,
Ndufab1, Ndufaf1, Ndufaf2, Ndufaf3, Ndufaf4, Ndufaf5, Ndufaf7, Ndufaf8, Ndufb10, Ndufb11, Ndufb2, Ndufb5, Ndufb6, Ndufb7, Ndufb8, Ndufb9, Ndufc2, Ndufs1, Ndufs2, Ndufs3, Ndufs4, Ndufs5, Ndufs6, Ndufs7, Ndufs8,
Ndufv1, Ndufv2, Ndufv3, Necap1, Necap2, Nectin2, Nedd1, Nedd4, Nedd4l, Nedd8, Nedd9, Nefm, Negr1, Neil1, Neil3, Nek1, Nek11, Nek2, Nek4, Nek7, Nek8, Nek9, Nelfa, Nelfb, Nelfcd,
Nemp1, Nemp2, Nes, Net1, Neu2, Neu3, Neurl1b, Neurl2, Neurl3, Neurod4, Nexn, Nf1, Nf2, Nfasc, Nfat5, Nfatc2, Nfatc3, Nfe2l1, Nfe2l2, Nfia, Nfib, Nfic, Nfil3, Nfix, Nfkb1,
Nfkb2, Nfkbia, Nfkbib, Nfkbid, Nfkbiz, Nfs1, Nfu1, Nfx1, Nfxl1, Nfya, Nfyb, Nfyc, Ngb, Ngef, Ngly1, Ngrn, Nhlrc1, Nhlrc2, Nhlrc3, Nhp2, Nhsl1, Niban1, Niban2, Niban3, Nicol1,
Nid2, Nif3l1, Nifk, Nin, Ninj1, Ninj2, Ninl, Nip7, Nipa2, Nipbl, Nipsnap1, Nipsnap2, Nipsnap3b, Nisch, Nit1, Nit2, Nkain1, Nkain2, Nkapd1, Nkapl, Nkiras1, Nkiras2, Nkrf, Nktr, Nle1,
Nlgn2, Nln, Nmbr, Nmd3, Nme1, Nme2, Nme6, Nme7, Nmi, Nmnat1, Nmral1, Nmt2, Nnt, Noa1, Nob1, Noc2l, Noc3l, Noc4l, Nol10, Nol11, Nol12, Nol3, Nol4, Nol4l, Nol6,
Nol7, Nol8, Nol9, Nolc1, Nom1, Nomo1, Nono, Nop10, Nop14, Nop16, Nop2, Nop53, Nop56, Nop58, Nop9, Nopchap1, Nos1ap, Nos2, Nosip, Notum, Nox4, Noxo1, Npas2, Npat, Npc1,
Npcd, Npdc1, Npepl1, Npepps, Nphp1, Nphp3, Nphp4, Nploc4, Npm1, Npm3, Nppb, Nppc, Nprl2, Nprl3, Nptn, Nptx2, Nqo1, Nqo2, Nr0b2, Nr1d1, Nr1h2, Nr1h3, Nr2c2, Nr2c2ap, Nr2f1,
Nr2f6, Nr3c2, Nr4a1, Nr4a2, Nr4a3, Nr6a1, Nradd, Nrarp, Nras, Nrbf2, Nrdc, Nrep, Nrf1, Nrip3, Nrp1, Nrp2, Nrros, Nrsn1, Nrtn, Nrxn1, Nrxn2, Nsa2, Nsd2, Nsd3, Nsf,
Nsfl1c, Nsg2, Nsl1, Nsmaf, Nsmce2, Nsmce4a, Nsmf, Nsrp1, Nsun2, Nsun3, Nsun4, Nsun5, Nsun6, Nt5c, Nt5c2, Nt5c3, Nt5c3b, Nt5dc1, Nt5dc3, Nt5m, Nthl1, Ntmt1, Ntn3, Ntng2, Ntpcr,
Ntrk1, Ntrk2, Nuak1, Nuak2, Nub1, Nubp1, Nubp2, Nubpl, Nucb1, Nucks1, Nucleolin, Nudc, Nudcd1, Nudcd2, Nudcd3, Nudt1, Nudt13, Nudt14, Nudt16, Nudt16l1, Nudt18, Nudt19, Nudt21, Nudt3, Nudt4,
Nudt5, Nudt6, Nudt8, Nudt9, Nuf2, Nufip1, Nufip2, Nuggc, Numb, Nup107, Nup133, Nup153, Nup155, Nup188, Nup205, Nup210, Nup214, Nup37, Nup42, Nup43, Nup50, Nup54, Nup58, Nup85, Nup93,
Nupr1, Nus1, Nusap1, Nutf2, Nvl, Nwd1, Nxf1, Nxn, Nxpe3, Nxt1, Nxt2, Oaf, Oard1, Oat, Oaz1, Obi1, Obsl1, Ocel1, Ociad1, Odad1, Odad3, Odad4, Odc1, Odf2, Odr4,
Oga, Ogdh, Ogdhl, Ogfod1, Ogfod2, Ogg1, Ogn, Ogt, Oip5, Ola1, Olfm4, Olig1, Olr1, Onecut2, Opa1, Opa3, Opn1sw, Optc, Optn, Or10j5, Or52n4, Orai1, Orai2, Orai3, Orc1,
Orc2, Orc3, Orc4, Orc5, Ormdl1, Ormdl3, Osbp, Osbp2, Osbpl1a, Osbpl2, Osbpl3, Osbpl5, Osbpl7, Osbpl8, Osbpl9, Oscar, Oscp1, Oser1, Osgep, Osgin2, Ost4, Ostm1, Otop1, Otub1, Otud1,
Otud3, Otud4, Otud6b, Otud7a, Otud7b, Otulin, Otulinl, Ovca2, Oxa1l, Oxct1, Oxld1, Oxnad1, Oxr1, Oxsm, P2rx3, P2rx4, P2rx6, P2ry2, P3h1, P3h2, P3h4, P4ha1, P4ha2, P4hb, Pa2g4,
Pabir1, Pabpc1, Pabpc4, Pabpn1, Pacc1, Pacrg, Pacs1, Pacs2, Pacsin1, Pafah1b1, Pafah1b2, Pafah1b3, Pafah2, Pag1, Pagr1b, Paics, Paip2, Paip2b, Pak1ip1, Pak6, Pakap, Palb2, Pald1, Palld, Palm,
Pals1, Pals2, Pam, Pam16, Pan2, Pan3, Pank1, Pank2, Pank3, Panx1, Papola, Papolb, Papolg, Pappa, Papss1, Paqr4, Pard3, Pard6a, Pard6b, Parg, Park7, Parl, Parn, Parp11, Parp12,
Parp2, Parp3, Parp4, Parp6, Parp9, Parpbp, Pars2, Parva, Pask, Pate1, Pate2, Patj, Patl1, Patl2, Patz1, Pax5, Paxbp1, Paxip1, Pbdc1, Pbk, Pbld1, Pbld2, Pbrm1, Pbx1, Pbx3,
Pbx4, Pbxip1, Pcbd2, Pcbp1, Pcbp2, Pcbp3, Pcbp4, Pcca, Pccb, Pcdh1, Pcdh10, Pcdh7, Pcdhgc3, Pced1a, Pcgf1, Pcgf2, Pcgf5, Pcgf6, Pcid2, Pcif1, Pck2, Pclaf, Pcm1, Pcmt1, Pcmtd2,
Pcna, Pcnp, Pcnt, Pcnx4, Pcolce, Pcsk4, Pcsk9, Pctp, Pcx, Pcyox1, Pcyox1l, Pcyt1a, Pcyt1b, Pcyt2, Pdap1, Pdcd11, Pdcd2, Pdcd2l, Pdcd4, Pdcd5, Pdcd6, Pdcd6ip, Pdcd7, Pdcl3, Pde12,
Pde1b, Pde4a, Pde4b, Pde4d, Pde4dip, Pde6d, Pde7a, Pde8a, Pdgfa, Pdgfc, Pdgfra, Pdha1, Pdhb, Pdia2, Pdia3, Pdia4, Pdia5, Pdia6, Pdik1l, Pdk1, Pdk2, Pdk4, Pdlim2, Pdlim5, Pdp1,
Pdp2, Pdpr, Pdrg1, Pds5a, Pds5b, Pdss1, Pdss2, Pdxdc1, Pdxk, Pdxp, Pdzd11, Pdzd7, Pdzd8, Pdzrn3, Peak1, Pear1, Pebp1, Pecr, Peds1, Pelo, Pelp1, Pemt, Pepd, Per1, Per2,
Per3, Perp, Pes1, Pet117, Pex1, Pex10, Pex11a, Pex11b, Pex11g, Pex12, Pex13, Pex19, Pex3, Pex6, Pfas, Pfdn1, Pfdn2, Pfdn5, Pfkfb1, Pfkfb2, Pfkfb3, Pfkfb4, Pfkm, Pfkp, Pfn1,
Pfn2, Pfn4, Pfpl, Pgam1, Pgam5, Pgap1, Pgap2, Pgap4, Pgbd5, Pgd, Pgghg, Pggt1b, Pgk1, Pgls, Pgm2, Pgm2l1, Pgm3, Pgp, Pgpep1l, Pgrmc2, Pgs1, Phactr4, Phax, Phb1, Phb2,
Phc3, Pheta1, Phf1, Phf10, Phf13, Phf14, Phf19, Phf20, Phf20l1, Phf21a, Phf21b, Phf24, Phf3, Phf5a, Phf6, Phf7, Phip, Phkb, Phkg2, Phlda1, Phlda3, Phlpp1, Phlpp2, Phospho1, Phospho2,
Phpt1, Phrf1, Phtf2, Phyhipl, Phykpl, Pi4k2a, Pi4ka, Pi4kb, Pias2, Pias4, Pibf1, Picalm, Pidd1, Pierce2, Piezo1, Pif1, Pigb, Pigc, Pigf, Pigg, Pigh, Pigk, Pigl, Pigm, Pigp,
Pigq, Pigs, Pigt, Pigu, Pigv, Pigw, Pigz, Pih1d1, Pih1d2, Pik3ap1, Pik3c2a, Pik3c2b, Pik3c3, Pik3ca, Pik3ip1, Pik3r1, Pik3r2, Pik3r3, Pik3r4, Pik3r5, Pik3r6, Pikfyve, Pilrb2, Pim2, Pim3,
Pin1, Pin4, Pink1, Pinlyp, Pinx1, Pip4k2a, Pip4k2b, Pip4k2c, Pip4p1, Pip5k1a, Pip5k1c, Pipox, Pisd, Pithd1, Pitpna, Pitpnb, Pitpnc1, Pitpnm3, Pitrm1, Pitx3, Pjvk, Pkd2l2, Pkia, Pkig, Pkm,
Pkmyt1, Pkn2, Pkn3, Pknox1, Pla2g12a, Pla2g15, Pla2g2c, Pla2g2e, Pla2g6, Plaa, Plaat3, Plaat5, Plac8l1, Plag1, Plagl2, Plat, Plbd2, Plcd3, Plcg2, Plcl1, Plcl2, Plcxd2, Pld3, Pld6, Plec,
Plek, Plekha1, Plekha3, Plekha4, Plekha8, Plekhb2, Plekhf2, Plekhg2, Plekhg3, Plekhg4, Plekhg5, Plekhh2, Plekhh3, Plekhj1, Plekhm1, Plekhm2, Plekhm3, Plgrkt, Plin2, Plin3, Plin4, Plk2, Plk3, Plk5, Pllp,
Plod1, Plod2, Plod3, Plpp4, Plpp6, Plscr1, Plscr2, Plscr3, Pltp, Plxna2, Plxna3, Plxnc1, Plxnd1, Pmm1, Pmm2, Pmp22, Pmpca, Pmpcb, Pms1, Pms2, Pnisr, Pnkd, Pnkp, Pnldc1, Pnma2,
Pnn, Pno1, Pnpla2, Pnpla3, Pnpla6, Pnpla7, Pnpo, Pnpt1, Pnrc1, Poc1b, Poc5, Pofut1, Pofut2, Pofut4, Pogk, Poglut1, Poglut2, Pola1, Pola2, Polb, Pold1, Pold2, Pold3, Poldip2, Poldip3,
Pole, Pole2, Pole3, Pole4, Polg, Polg2, Polh, Poli, Polm, Poln, Polq, Polr1a, Polr1b, Polr1c, Polr1d, Polr1e, Polr1f, Polr1g, Polr1h, Polr1has, Polr2a, Polr2b, Polr2c, Polr2e, Polr2f,
Polr2g, Polr2h, Polr2i, Polr2j, Polr2k, Polr2l, Polr2m, Polr3a, Polr3b, Polr3c, Polr3d, Polr3e, Polr3f, Polr3g, Polr3gl, Polr3h, Polr3k, Polrmt, Pom121, Pomgnt1, Pomgnt2, Pomt1, Pomt2, Pon2, Pop1,
Pop4, Pop5, Pop7, Popdc1, Popdc2, Por, Pot1a, Pou2f1, Pou2f2, Pou6f1, Ppa1, Ppa2, Ppan, Ppargc1b, Ppat, Ppcdc, Ppcs, Ppdpf, Ppfia1, Ppfia3, Ppfia4, Ppfibp1, Pphln1, Ppib, Ppid,
Ppie, Ppif, Ppig, Ppil1, Ppil2, Ppil3, Ppil4, Ppip5k1, Ppm1a, Ppm1b, Ppm1d, Ppm1f, Ppm1g, Ppm1h, Ppm1k, Ppm1l, Ppme1, Ppp1cc, Ppp1r10, Ppp1r12b, Ppp1r12c, Ppp1r13l, Ppp1r14b, Ppp1r15a, Ppp1r15b,
Ppp1r1b, Ppp1r2, Ppp1r21, Ppp1r35, Ppp1r37, Ppp1r3c, Ppp1r3e, Ppp1r3f, Ppp1r7, Ppp1r8, Ppp1r9a, Ppp1r9b, Ppp2cb, Ppp2r1a, Ppp2r3c, Ppp2r5a, Ppp2r5b, Ppp2r5d, Ppp2r5e, Ppp3ca, Ppp3cb, Ppp3cc, Ppp3r1, Ppp4c, Ppp4r1,
Ppp4r2, Ppp4r3a, Ppp4r3b, Ppp4r4, Ppp5c, Ppp6c, Ppp6r1, Pprc1, Ppt1, Ppwd1, Pradc1, Praf2, Pramel1, Prcd, Prcp, Prdm1, Prdm10, Prdm15, Prdm16, Prdm2, Prdm4, Prdm5, Prdm9, Prdx1, Prdx2,
Prdx3, Prdx4, Prdx5, Prdx6, Preb, Prelid1, Prelid3a, Prep, Prepl, Prex1, Prickle1, Prickle4, Prim1, Prim2, Primpol, Prkaa1, Prkab1, Prkab2, Prkaca, Prkacb, Prkag1, Prkag2, Prkar1a, Prkar1b, Prkar2a,
Prkar2b, Prkca, Prkcb, Prkcd, Prkce, Prkcg, Prkci, Prkcq, Prkcsh, Prkcz, Prkdc, Prkn, Prkra, Prkrip1, Prkx, Prmt2, Prmt3, Prmt5, Prmt7, Prmt9, Prn, Prnp, Procr, Prodh, Prokr1,
Prorp, Prorsd1, Proser1, Prox2, Prpf18, Prpf19, Prpf3, Prpf31, Prpf38a, Prpf38b, Prpf39, Prpf4, Prpf40a, Prpf40b, Prpf4b, Prpf6, Prps1l3, Prps2, Prpsap1, Prpsap2, Prr12, Prr13, Prr14l, Prr16, Prr19,
Prr23a1, Prr23a2, Prr3, Prrc1, Prrc2c, Prrg2, Prrg3, Prrg4, Prrt1b, Prrt4, Prss32, Prss36, Prss42, Prss50, Prune1, Prune2, Prxl2a, Psap, Psat1, Psd, Psd4, Psen1, Psenen, Psma1, Psma2,
Psma3, Psma4, Psma5, Psma6, Psma7, Psma8, Psmb1, Psmb10, Psmb2, Psmb3, Psmb4, Psmb7, Psmc1, Psmc2, Psmc3ip, Psmc5, Psmc6, Psmd1, Psmd12, Psmd13, Psmd14, Psmd2, Psmd3, Psmd5, Psmd7,
Psmd8, Psmd9, Psme1, Psme3, Psme3ip1, Psme4, Psmf1, Psmg1, Psmg2, Psmg3, Pspc1, Psph, Psrc1, Pstk, Pstpip1, Ptbp1, Ptbp3, Ptcd1, Ptcd2, Ptcd3, Ptch1, Ptchd1, Ptchd1as, Ptchd3, Ptdss2,
Pten, Ptger4, Ptges, Ptges2, Ptges3, Ptges3l, Ptgr2, Ptgr3, Ptgs1, Ptgs2, Ptk2, Ptk2b, Ptma, Ptms, Ptov1, Ptp4a1, Ptp4a2, Ptp4a3, Ptpa, Ptpdc1, Ptpn1, Ptpn13, Ptpn14, Ptpn18, Ptpn2,
Ptpn20, Ptpn21, Ptpn23, Ptpn3, Ptpn4, Ptpn5, Ptpn6, Ptpn7, Ptprd, Ptprg, Ptprr, Ptprs, Ptrh2, Ptrhd1, Pts, Pttg1ip, Pum2, Pum3, Pura, Purb, Pus1, Pus10, Pus3, Pus7, Pus7l,
Pusl1, Pvalb, Pvr, Pwp2, Pwwp2a, Pwwp3a, Pxdc1, Pxdn, Pxk, Pxmp2, Pxmp4, Pxn, Pycr1, Pycr2, Pygo2, Pyroxd1, Pyurf, Qars1, Qdpr, Qki, Qng1, Qpctl, Qrich1, Qrsl1, Qser1,
Qtgal, Qtman, Qtrt1, Qtrt2, R3hcc1, R3hcc1l, R3hdm1, R3hdm2, R3hdm4, Rab10, Rab11a, Rab11fip1, Rab11fip2, Rab11fip4, Rab12, Rab13, Rab14, Rab18, Rab1a, Rab20, Rab21, Rab22a, Rab23, Rab24, Rab27b,
Rab2b, Rab30, Rab31, Rab33b, Rab34, Rab36, Rab37, Rab3c, Rab3d, Rab3gap1, Rab3gap2, Rab3il1, Rab3ip, Rab43, Rab5a, Rab5b, Rab5c, Rab5if, Rab6a, Rab7, Rab8a, Rabep2, Rabgap1, Rabgap1l, Rabgef1
